esomeprazole
Homo sapiens, Harmonizome dataset GeneRIF Biological Term Annotations

A 5-methoxy-2-{[(4-methoxy-3,5-dimethylpyridin-2-yl)methyl]sulfinyl}-1H-benzimidazole that has S configuration at the sulfur atom. An inhibitor of gastric acid secretion, it is used (generally as its sodium or magnesium salt) for the treatment of gastro-oesophageal reflux disease, dyspepsia, peptic ulcer disease, and Zollinger-Ellison syndrome. (Chemical Entities of Biological Interest Ontology, CHEBI_50275)

Set type: biological term
Association: gene-biological term associations from literature-supported statements describing functions of genes
Measurement: association by literature curation

Genes (3):
- CYP2C19 (cytochrome P450 family 2 subfamily C member 19)
- PTGS2 (prostaglandin-endoperoxide synthase 2)
- PTGS1 (prostaglandin-endoperoxide synthase 1)
